# UCAACAA

Organism: Homo sapiens
Source: miEAA, miRBase Seed family mature

microRNAs (1):
hsa-miR-7159-5p
